abolished cell population growth on raffinose carbon source
Schizosaccharomyces pombe, PomBase single-locus phenotype annotations

A vegetative cell population growth phenotype in which a cell population does not grow in a medium containing raffinose as the carbon source.

Identifier: FYPO:0003502
Synonyms: abolished vegetative cell population growth on raffinose carbon source; cell population growth on raffinose carbon source abolished
Parent terms: is a decreased cell population growth on raffinose carbon source; is a abolished vegetative cell population growth

Genes whose perturbation gives this phenotype (1):
- anc1 (ATP:ADP antiporter Anc1): anc1delta (deletion, cell growth assay) PMID:10082789
